Organism: Homo sapiens
Source: DISEASES (Jensen lab), knowledge channel; confidence from 1 to 5

Genes annotated directly (2):
- GBA1 (glucosylceramidase beta 1): confidence 5, MedlinePlus | confidence 4, UniProtKB-KW
- PSAP (prosaposin): confidence 4, UniProtKB-KW

Term: Gaucher's disease
A sphingolipidosis characterized by deficiency of the enzyme glucocerebrosidase which results in the accumulation of harmful quantities of the glycolipid glucocerebroside throughout the body, especially within the bone marrow, spleen and liver.
Identifier: DOID:1926
Synonyms: acid beta-glucosidase deficiency; acid beta-glucosidase deficiency disease; cerebroside lipidosis syndrome; chronic Gaucher disease; Gaucher disease; Gauchers Disease
Parent terms: is a sphingolipidosis
